Urothelial cell, Bladder, Undefined
Homo sapiens, CellMarker 2.0

Cell Ontology: CL:0000731
Papers: Integrated immunohistochemical and molecular analysis improves diagnosis of high-grade carcinoma in the urinary bladder of patients with prior radiation therapy for prostate cancer. Modern pathology : an official journal of the United States and Canadian Academy 2020 (PMID 32313185)
Tissue: Bladder
Condition: Undefined

Marker genes (3):
- GATA3 (GATA binding protein 3): experiment (PMID 32313185)
- RPE65 (retinoid isomerohydrolase RPE65): reported as p63; experiment (PMID 32313185)
- uroplakin II: experiment (PMID 32313185)
